Organism: Danio rerio
Source: Alliance of Genome Resources curated wild-type expression
Aspect: zebrafish anatomy

Genes expressed here (27):
- cyp26a1 (cytochrome P450 family 26 subfamily A member 1): (Gastrula:50%-epiboly, RNA in situ); (Gastrula:Shield, RNA in situ); 4 more
- fgf8a (fibroblast growth factor 8a): (Gastrula:Germ-ring, RNA in situ); (Gastrula:75%-epiboly, RNA in situ); 5 more
- foxb1a (forkhead box B1a): (Gastrula:Shield, RNA in situ); (Gastrula:75%-epiboly, RNA in situ); 5 more
- foxb1b (forkhead box B1b): (Gastrula:75%-epiboly, RNA in situ) PMID:9778500
- fzd8b (frizzled class receptor 8b): (Gastrula:90%-epiboly, RNA in situ); (Gastrula:75%-epiboly, RNA in situ); 4 more
- gbx1: (Gastrula:75%-epiboly, RNA in situ)
- grwd1 (glutamate rich WD repeat containing 1): (Gastrula:Shield, RNA in situ); (Gastrula:90%-epiboly, RNA in situ); 4 more
- hnf1ba (HNF1 homeobox Ba): (Gastrula:75%-epiboly, RNA in situ) PMID:16102743; (Gastrula:75%-epiboly, RNA in situ) PMID:15175248
- hoxb1b (homeobox B1b): (Gastrula:Shield, RNA in situ) PMID:16611693; (Gastrula:Shield, RNA in situ) PMID:16102743; 4 more
- il17rd (interleukin 17 receptor D): (Gastrula:75%-epiboly, RNA in situ); (Gastrula:Shield, RNA in situ); 4 more
- irx7 (iroquois homeobox 7): (Gastrula:75%-epiboly, RNA in situ); (Gastrula:75%-epiboly, RNA in situ) PMID:15175248; 5 more
- lft1 (lefty1): (Gastrula:Bud, RNA in situ); (Gastrula:90%-epiboly, RNA in situ); 4 more
- msx1a (muscle segment homeobox 1a): (Gastrula:50%-epiboly, RNA in situ); (Gastrula:Germ-ring, RNA in situ); 4 more
- neurog1 (neurogenin 1): (Gastrula:Shield, RNA in situ); (Gastrula:Germ-ring, RNA in situ); 4 more
- otx1 (orthodenticle homeobox 1): (Gastrula:75%-epiboly, RNA in situ) PMID:11291860; (Gastrula:Bud, RNA in situ) PMID:11291860; 2 more
- otx2b (orthodenticle homeobox 2b): (Gastrula:Bud, RNA in situ) PMID:16611693; (Gastrula:75%-epiboly, RNA in situ) PMID:16611693; 3 more
- rax (retina and anterior neural fold homeobox): (Gastrula:Bud, RNA in situ) PMID:15996547; (Gastrula:Shield, RNA in situ) PMID:15996547; 2 more
- rgs18 (regulator of G protein signaling 18): (Gastrula:Shield, RNA in situ) PMID:22308195
- shisa2a (shisa family member 2a): (Gastrula:Shield, RNA in situ); (Gastrula:90%-epiboly, RNA in situ); 4 more
- sox2 (SRY-box transcription factor 2): (Gastrula:75%-epiboly, RNA in situ) PMID:16408288
- sox3 (SRY-box transcription factor 3): (Gastrula:75%-epiboly, RNA in situ) PMID:16408288
- spry4 (sprouty homolog 4 (Drosophila)): (Gastrula:Shield, RNA in situ); (Gastrula:Bud, RNA in situ); 4 more
- st8sia2 (ST8 alpha-N-acetyl-neuraminide alpha-2,8-sialyltransferase 2): (Gastrula:75%-epiboly, RNA in situ); (Gastrula:90%-epiboly, RNA in situ); 4 more
- tp73 (tumor protein p73): (Gastrula:Shield, RNA in situ) PMID:12859970
- zgc:66433 (zgc:66433): (Gastrula:50%-epiboly, RNA in situ); (Gastrula:Shield, RNA in situ); 4 more
- zic1 (zic family member 1 (odd-paired homolog, Drosophila)): (Gastrula:75%-epiboly, RNA in situ) PMID:9778500
- zic2a (zic family member 2 (odd-paired homolog, Drosophila), a): (Gastrula:Shield, RNA in situ) PMID:18248235

Further genes annotated to more specific terms (12):
- bmp2b (bone morphogenetic protein 2b)
- epha7 (eph receptor A7)
- her5 (hairy-related 5)
- hoxb1a (homeobox B1a)
- hoxd4a (homeobox D4a)
- mdkb (midkine b)
- olig2 (oligodendrocyte lineage transcription factor 2)
- pax2a (paired box 2a)
- raraa (retinoic acid receptor, alpha a)
- rarab (retinoic acid receptor, alpha b)
- wnt8b (wingless-type MMTV integration site family, member 8b)
- zic3 (zic family member 3 heterotaxy 1 (odd-paired homolog, Drosophila))

Structure: presumptive brain
Embryonic structure that gives rise to the brain.
Identifier: ZFA:0000146
Synonyms: brain rudiment
Parent terms: is a embryonic structure; part of presumptive neural plate
Child terms with annotated genes: presumptive forebrain (7); presumptive midbrain (3); presumptive hindbrain (8); presumptive midbrain hindbrain boundary (7)
